Organism: Homo sapiens
Source: ChEA3 tissue library, breast
Content: genes co-expressed with the factor in samples of this tissue

Co-expressed genes (300):
RP11-536C10.11, OR2AE1, DUTP5, SLC6A21P, RP11-445P17.5, LA16C-60G3.7, IGHVIII-76-1, NDUFA12P1, RP11-536C10.14, RP11-747H12.1, RP1-172N19.4, NIPA2P1, RP11-613H2.1, OR2G2, AC000095.12, TREHP1, CTBP2P6, RP4-816N1.8, TOP3BP1, KCNN2, CLEC4M, RP11-498E11.2, RP11-527L4.9, IGKV2-4, NHP2P2,
AC074121.4, TMEM202, HPCA, DUX4L28, KRT8P47, MED28P1, RP11-93M12.1, URAD, RP11-793H13.10, DEFB134, AC009474.1, PRMT8, RPL37P15, ZNF788P, ADIPOR1P2, ZNF366, PIK3R6, OR1L1, RPL12P22, ASS1P10, SRGAP3, AJAP1, AC093106.4, SDHCP3, OR10R1P,
RP11-1379J22.7, PHF7, GRAMD4P4, OR5T1, RP11-814M22.2, OVOL2, CEACAMP3, TBC1D21, MROH2B, KRTAP9-9, RP11-552J9.11, RP11-564H18.1, BDH2P1, CTD-2561J22.3, OTX2, OR5M12P, SIGLEC26P, MTND4P3, CT47B1, OR10G6, RP1-232L24.5, IGKV2-19, IGKV2-38, RP11-165D20.1, IGHV3-76,
AC068287.1, CTD-2028E8.1, IGKV3OR2-5, AC079112.1, OR6C74, VN1R70P, SFTPA3P, KRT8P50, COX6CP11, IGLVIV-53, KRTAP5-3, OR9I1, PIGQP1, KRTAP9-4, PPP3R2, GS1-542M4.3, RP11-769N21.2, COX6CP3, NPBWR1, RP11-407A16.1, GLB1L2, RP4-666O22.3, BP-2168N6.1, RP11-459O16.7, AC010975.2,
AC066692.3, RP4-614C10.5, KCND3, MAGEB6B, KRTAP4-4, TAS2R16, UQCRHP4, CTB-179I1.3, RP11-18M17.1, GLDCP1, RP11-583F24.4, RP1-192P9.1, PNPT1, RP11-305E17.4, CTD-2319I12.9, RP11-178C3.7, CDRT15P14, RP11-38O23.7, AF213884.1, OR52I2, OR4L1, RP11-215C7.3, CLDN25, OR5BB1P, GAPDHS,
RP1-154J13.2, VN1R67P, RP11-541M12.3, RPS26P56, RP1-20N18.4, TAAR3P, CTD-2194F4.2, POM121L2, OR1B1, MTND4P10, RPL7P31, NMNAT1P5, PPP1R10P1, RP11-464I4.1, PPIAL4E, OR4F28P, KNOP1P3, TAS2R9, DEFB118, RP11-492O8.1, RP11-10F11.4, APOBEC1, ART2BP, ALPI, RP11-240B13.2,
OR1L3, EXOC5P1, QTRT1, AC124312.1, OR1Q1, XCL2, RP13-147D17.1, H2AC11, SOX1, ARHGAP25, KRT18P54, PPP2R2DP1, FAM47B, FAM90A23, MTND5P8, HNRNPFP1, PKMP4, AC016894.1, CTD-2616J11.15, KRT125P, KRT18P58, ZNF705B, PEX12P1, PRLHR, RP11-583F24.3,
TRIM80P, UBE2NP1, AC004006.2, CTD-2522B17.8, NKAIN1P1, RP11-321E2.5, MSRB1P1, RPS3P2, AC087762.1, RP11-28O3.1, RP11-552J9.1, TRAV3, RP11-260A9.1, RP11-255A11.4, RP11-375N15.1, WNT4, CH507-216K13.1, RPL31P1, RP13-88F20.1, RP11-707M1.1, RP11-46I8.4, ZWILCH, LAPTM4BP1, TMPPE, PA2G4P1,
HADHAP1, CT47A11, ABHD17AP6, C16orf78, RP11-147I11.1, TRIM51BP, RPS26P24, RP5-967N21.2, ISLR2, SLC25A38P1, MAGEC3, ACSM5P1, RPS3AP3, C2orf69P1, IGKV2D-38, IGHV3-33-2, EEF1DP6, MYBPC2, VN1R5, RP11-344N17.15, HMGB1P18, OR2T7, GPR79P, FAM166AP5, GHC-602D8.2,
MTCO1P21, RP11-154P18.2, NDUFB4P5, EIF4BP8, OR2T4, RP11-384B12.3, HMGN1P28, RP11-471G13.2, CIR1P3, RP11-404K5.3, RP11-409C19.2, MTND2P22, PCOTH, RP11-285M22.2, RAC1P5, SPATA3, ENPP7P12, OR7L1P, LDC1P, RP11-571M6.15, RP11-369K17.2, CNN2P7, FRMD1, AC000078.5, PDX1,
IGLC5, RP11-6K23.1, SLC15A5, CSTP1, PRDX4P1, IGHVII-31-1, RP11-804H8.5, C11orf40, RP11-543B16.1, LINC00265-2P, RP11-552J9.9, KRTAP23-1, CTD-2571L23.9, PRSS50, PRR25, GS1-388B5.5, IPPKP1, H2ACP1, OR9G9, OR2W5, RP11-359P18.8, LKAAEAR1, SLC9B1P1, TBC1D3P6, RP11-64C12.9,
RPL21P24, RP11-5P18.11, LCN15, DNAJC19P2, OR1L8, POU5F1P2, ZFYVE9P2, VGLL2, TAS2R8, GEMIN2P1, AC092568.1, TRMT112P7, DUX4L12, ASCL5, RFKP1, AP000350.7, EEF1DP8, RP11-31H15.2, PIK3R5, RP11-357G3.1, RP11-368M16.5, SLC47A1P1, OR6C3, RP11-85L21.5, CDK2AP2P1

Transcription factor: TFAP2D (transcription factor AP-2 delta)
